Set: Urethra
Species: Homo sapiens
Database: Enrichr library Jensen TISSUES
Set type: genes or proteins expressed in a tissue or cell type
Resource: http://tissues.jensenlab.org/

Genes (30):
- AR (androgen receptor)
- BCL2L10 (BCL2 like 10)
- BOLL (boule RNA binding protein)
- BRD4 (bromodomain containing 4)
- CD79A (CD79a molecule)
- ESR2 (estrogen receptor 2)
- HOXA13 (homeobox A13)
- HOXD13 (homeobox D13)
- HTR7 (5-hydroxytryptamine receptor 7)
- KANTR (KANTR integral membrane protein)
- KIDINS220 (kinase D interacting substrate 220)
- KLK3 (kallikrein related peptidase 3)
- KRT7 (keratin 7)
- LPP (LIM domain containing preferred translocation partner in lipoma)
- LRP4 (LDL receptor related protein 4)
- MCU (mitochondrial calcium uniporter)
- MEOX2 (mesenchyme homeobox 2)
- MT-TG (mitochondrially encoded tRNA glycine)
- NEXN (nexilin F-actin binding protein)
- NOS1 (nitric oxide synthase 1)
- PDE5A (phosphodiesterase 5A)
- PHB2 (prohibitin 2)
- SHC4 (SHC adaptor protein 4)
- SHH (sonic hedgehog signaling molecule)
- SRY (sex determining region Y)
- STK10 (serine/threonine kinase 10)
- TAC1 (tachykinin precursor 1)
- TET1 (tet methylcytosine dioxygenase 1)
- TNFRSF17 (TNF receptor superfamily member 17)
- UPK3A (uroplakin 3A)
